Organism: Homo sapiens
Source: Harmonizome dataset CTD Gene-Disease Associations
Set type: disease
Association: gene-disease associations by manual literature curation
Measurement: association by literature curation

Genes (37):
- NOTCH1 (notch receptor 1)
- DLL3 (delta like canonical Notch ligand 3)
- TYW5 (tRNA-yW synthesizing protein 5)
- EPYC (epiphycan)
- CRYBB1 (crystallin beta B1)
- CRYBA4 (crystallin beta A4)
- LPAR4 (lysophosphatidic acid receptor 4)
- UROS (uroporphyrinogen III synthase)
- EIF4E (eukaryotic translation initiation factor 4E)
- CDX4 (caudal type homeobox 4)
- DOCK1 (dedicator of cytokinesis 1)
- ACTR1A (actin related protein 1A)
- DNAJB9 (DnaJ heat shock protein family (Hsp40) member B9)
- QARS
- GRWD1 (glutamate rich WD repeat containing 1)
- STIM1 (stromal interaction molecule 1)
- EYA2 (EYA transcriptional coactivator and phosphatase 2)
- PDHX (pyruvate dehydrogenase complex component X)
- SYT4 (synaptotagmin 4)
- LIN7B (lin-7 cell polarity scaffold B)
- MSRB3 (methionine sulfoxide reductase B3)
- CYCS (cytochrome c, somatic)
- EFNB3 (ephrin B3)
- LYSMD2 (LysM domain containing 2)
- ACIN1 (apoptotic chromatin condensation inducer 1)
- FASTKD4 (FASTK mitochondrial RNA regulator 4)
- SEC23A (SEC23 homolog A, COPII component)
- MC2R (melanocortin 2 receptor)
- HECA (HECA ribonucleoprotein granule regulator)
- NPPB (natriuretic peptide B)
- RRM2 (ribonucleotide reductase regulatory subunit M2)
- WNT5B (Wnt family member 5B)
- MLLT3 (MLLT3 super elongation complex subunit)
- CNN2 (calponin 2)
- ITM2B (integral membrane protein 2B)
- IRX3 (iroquois homeobox 3)
- FILIP1L (filamin A interacting protein 1 like)

Set: Scoliosis
An appreciable lateral deviation in the normally straight vertical line of the spine. (Dorland, 27th ed) (Experimental Factor Ontology, EFO_0004273)
Link: http://ctdbase.org/detail.go?type=disease&acc=MESH:D012600
